Organism: Xenopus laevis
Source: Xenbase phenotype annotations

Genes whose perturbation gives this phenotype (1):
- ints13.S (integrator complex subunit 13 S homeolog): morpholino injection PMID:36229431

Phenotype: delayed embryo development
Delayed embryo development.
Identifier: XPO:0131754
